meiotic sister chromatid cohesion, centromeric (GO:0051754)
Drosophila melanogaster, FlyEnrichr library GO Biological Process GeneRIF Predicted zscore

Set type: genes predicted for the term from their co-expression with genes already linked to it

Genes (19):
pds5, Spc105R, feo, Sym, rig, PolG1, Nup154, BubR1, krimp, Phf7, pav, Klp67A, emb, Marcal1, ball, Cap-D2, Klp61F, rod, Incenp
